Disease: familial hemiplegic migraine
Species: Mus musculus
Database: Rat Genome Database disease ontology annotations
Description: A migraine with aura that is characterized by temporary numbness or weakness, often affecting one side of the body (hemiparesis). Additional features of an aura can include difficulty with speech, confusion, and drowsiness.
Identifier: DOID:0060178
Synonyms: familial hemiplegic migraines
Parent terms: is a migraine with aura
Child terms with annotated genes: familial hemiplegic migraine 1 (2); familial hemiplegic migraine 2 (1); familial hemiplegic migraine 3 (1)
Evidence codes: IAGP association of genotype and phenotype; ISO sequence orthology

Genes annotated directly (3):
- Atp1a2 (ATPase, Na+/K+ transporting, alpha 2 polypeptide): ISO from ClinVar PMID:11439943
- Cacna1a (calcium channel, voltage-dependent, P/Q type, alpha 1A subunit): IAGP from MouseDO; ISO from ClinVar PMID:10024348
- Scn1a (sodium channel, voltage-gated, type I, alpha): ISO from ClinVar PMID:18621678

Further genes annotated to more specific terms (1):
Wdr45
